# chemokine-mediated signaling pathway (GO:0070098)

Organism: Homo sapiens
Source: miEAA, GO Annotations indirect mature

microRNAs (505):
hsa-let-7a-5p, hsa-let-7b-5p, hsa-let-7c-5p, hsa-let-7d-5p, hsa-let-7e-5p, hsa-let-7f-5p, hsa-let-7g-3p, hsa-let-7g-5p, hsa-let-7i-5p, hsa-miR-1-3p, hsa-miR-1-5p, hsa-miR-100-3p, hsa-miR-100-5p, hsa-miR-101-5p, hsa-miR-103a-3p, hsa-miR-106a-3p, hsa-miR-106a-5p, hsa-miR-106b-5p, hsa-miR-107, hsa-miR-1199-5p, hsa-miR-1208, hsa-miR-122-5p, hsa-miR-1225-3p, hsa-miR-1226-3p, hsa-miR-1228-3p,
hsa-miR-1231, hsa-miR-1233-3p, hsa-miR-1236-3p, hsa-miR-1237-3p, hsa-miR-124-3p, hsa-miR-1247-3p, hsa-miR-1248, hsa-miR-1249-5p, hsa-miR-125a-3p, hsa-miR-125a-5p, hsa-miR-126-3p, hsa-miR-126-5p, hsa-miR-1262, hsa-miR-1265, hsa-miR-1266-5p, hsa-miR-1271-5p, hsa-miR-1273h-5p, hsa-miR-1277-5p, hsa-miR-128-3p, hsa-miR-1285-3p, hsa-miR-1292-5p, hsa-miR-1294, hsa-miR-1301-3p, hsa-miR-130a-3p, hsa-miR-130b-3p,
hsa-miR-130b-5p, hsa-miR-1321, hsa-miR-133b, hsa-miR-135b-3p, hsa-miR-137-3p, hsa-miR-138-5p, hsa-miR-139-3p, hsa-miR-140-3p, hsa-miR-146a-5p, hsa-miR-148b-3p, hsa-miR-149-3p, hsa-miR-155-3p, hsa-miR-155-5p, hsa-miR-15a-5p, hsa-miR-17-5p, hsa-miR-181a-5p, hsa-miR-181b-5p, hsa-miR-181c-5p, hsa-miR-181d-3p, hsa-miR-181d-5p, hsa-miR-182-5p, hsa-miR-183-5p, hsa-miR-186-3p, hsa-miR-186-5p, hsa-miR-190a-3p,
hsa-miR-192-5p, hsa-miR-193b-3p, hsa-miR-195-5p, hsa-miR-196a-3p, hsa-miR-200a-5p, hsa-miR-200b-5p, hsa-miR-200c-5p, hsa-miR-202-3p, hsa-miR-203a-3p, hsa-miR-204-5p, hsa-miR-206, hsa-miR-20a-5p, hsa-miR-20b-5p, hsa-miR-21-5p, hsa-miR-211-5p, hsa-miR-214-3p, hsa-miR-214-5p, hsa-miR-215-5p, hsa-miR-219a-5p, hsa-miR-221-3p, hsa-miR-223-3p, hsa-miR-223-5p, hsa-miR-2276-5p, hsa-miR-2277-3p, hsa-miR-2278,
hsa-miR-23a-3p, hsa-miR-23b-3p, hsa-miR-24-3p, hsa-miR-25-3p, hsa-miR-2681-3p, hsa-miR-26b-5p, hsa-miR-27b-3p, hsa-miR-27b-5p, hsa-miR-28-5p, hsa-miR-298, hsa-miR-301a-3p, hsa-miR-301b-3p, hsa-miR-302a-3p, hsa-miR-302a-5p, hsa-miR-302b-3p, hsa-miR-302b-5p, hsa-miR-302c-3p, hsa-miR-302c-5p, hsa-miR-302d-3p, hsa-miR-302d-5p, hsa-miR-302e, hsa-miR-3065-5p, hsa-miR-30a-5p, hsa-miR-30b-3p, hsa-miR-30b-5p,
hsa-miR-30c-1-3p, hsa-miR-30c-2-3p, hsa-miR-30c-5p, hsa-miR-30d-5p, hsa-miR-30e-5p, hsa-miR-31-5p, hsa-miR-3120-5p, hsa-miR-3121-3p, hsa-miR-3122, hsa-miR-3124-3p, hsa-miR-3126-5p, hsa-miR-3133, hsa-miR-3135b, hsa-miR-3136-5p, hsa-miR-3139, hsa-miR-3148, hsa-miR-3150b-3p, hsa-miR-3153, hsa-miR-3161, hsa-miR-3175, hsa-miR-3179, hsa-miR-3185, hsa-miR-3187-5p, hsa-miR-3191-5p, hsa-miR-3197,
hsa-miR-32-3p, hsa-miR-3202, hsa-miR-324-5p, hsa-miR-325, hsa-miR-329-3p, hsa-miR-329-5p, hsa-miR-335-5p, hsa-miR-34a-5p, hsa-miR-34b-3p, hsa-miR-34c-5p, hsa-miR-3529-3p, hsa-miR-3609, hsa-miR-3614-5p, hsa-miR-362-3p, hsa-miR-3652, hsa-miR-3655, hsa-miR-3664-3p, hsa-miR-3664-5p, hsa-miR-3665, hsa-miR-3666, hsa-miR-3667-5p, hsa-miR-3672, hsa-miR-3685, hsa-miR-3688-3p, hsa-miR-3689a-3p,
hsa-miR-3689b-3p, hsa-miR-3689c, hsa-miR-369-3p, hsa-miR-3692-5p, hsa-miR-372-3p, hsa-miR-373-3p, hsa-miR-374a-5p, hsa-miR-374b-5p, hsa-miR-378a-3p, hsa-miR-383-3p, hsa-miR-384, hsa-miR-3913-5p, hsa-miR-3919, hsa-miR-3929, hsa-miR-3940-3p, hsa-miR-3976, hsa-miR-410-3p, hsa-miR-4252, hsa-miR-4269, hsa-miR-4270, hsa-miR-4271, hsa-miR-4284, hsa-miR-4288, hsa-miR-4292, hsa-miR-4295,
hsa-miR-4308, hsa-miR-4316, hsa-miR-4426, hsa-miR-4430, hsa-miR-4432, hsa-miR-4433a-3p, hsa-miR-4433b-5p, hsa-miR-4434, hsa-miR-4438, hsa-miR-4439, hsa-miR-4441, hsa-miR-4446-5p, hsa-miR-4458, hsa-miR-4464, hsa-miR-4469, hsa-miR-4471, hsa-miR-4477a, hsa-miR-4478, hsa-miR-448, hsa-miR-4480, hsa-miR-449a, hsa-miR-449b-5p, hsa-miR-4500, hsa-miR-450a-1-3p, hsa-miR-4511,
hsa-miR-4513, hsa-miR-4514, hsa-miR-4516, hsa-miR-4518, hsa-miR-451b, hsa-miR-4522, hsa-miR-4533, hsa-miR-4537, hsa-miR-4539, hsa-miR-454-3p, hsa-miR-454-5p, hsa-miR-4633-5p, hsa-miR-4640-5p, hsa-miR-4646-3p, hsa-miR-4647, hsa-miR-4649-3p, hsa-miR-4659a-3p, hsa-miR-4659b-3p, hsa-miR-4662b, hsa-miR-4663, hsa-miR-4668-3p, hsa-miR-4677-3p, hsa-miR-4680-5p, hsa-miR-4685-5p, hsa-miR-4692,
hsa-miR-4695-3p, hsa-miR-4695-5p, hsa-miR-4696, hsa-miR-4701-3p, hsa-miR-4711-3p, hsa-miR-4716-3p, hsa-miR-4722-5p, hsa-miR-4723-5p, hsa-miR-4725-3p, hsa-miR-4726-5p, hsa-miR-4728-5p, hsa-miR-4729, hsa-miR-4731-5p, hsa-miR-4735-5p, hsa-miR-4736, hsa-miR-4739, hsa-miR-4742-5p, hsa-miR-4746-3p, hsa-miR-4748, hsa-miR-4753-3p, hsa-miR-4755-5p, hsa-miR-4756-3p, hsa-miR-4756-5p, hsa-miR-4764-5p, hsa-miR-4768-3p,
hsa-miR-4768-5p, hsa-miR-4775, hsa-miR-4778-3p, hsa-miR-4779, hsa-miR-4782-3p, hsa-miR-4784, hsa-miR-4790-3p, hsa-miR-4793-3p, hsa-miR-4796-3p, hsa-miR-4797-5p, hsa-miR-4798-3p, hsa-miR-4798-5p, hsa-miR-483-5p, hsa-miR-485-5p, hsa-miR-490-5p, hsa-miR-495-3p, hsa-miR-499a-3p, hsa-miR-499b-3p, hsa-miR-5006-3p, hsa-miR-500a-5p, hsa-miR-500b-3p, hsa-miR-501-5p, hsa-miR-5010-3p, hsa-miR-5011-5p, hsa-miR-504-3p,
hsa-miR-5047, hsa-miR-508-5p, hsa-miR-5087, hsa-miR-5089-5p, hsa-miR-5093, hsa-miR-510-3p, hsa-miR-510-5p, hsa-miR-511-5p, hsa-miR-512-3p, hsa-miR-512-5p, hsa-miR-517a-3p, hsa-miR-517c-3p, hsa-miR-5189-5p, hsa-miR-518a-5p, hsa-miR-5190, hsa-miR-5197-5p, hsa-miR-519d-3p, hsa-miR-520a-3p, hsa-miR-520b-3p, hsa-miR-520c-3p, hsa-miR-520d-3p, hsa-miR-520e-3p, hsa-miR-520g-3p, hsa-miR-520h, hsa-miR-526b-3p,
hsa-miR-526b-5p, hsa-miR-532-5p, hsa-miR-542-3p, hsa-miR-548ac, hsa-miR-548ae-3p, hsa-miR-548ah-3p, hsa-miR-548ah-5p, hsa-miR-548aj-3p, hsa-miR-548am-3p, hsa-miR-548ao-3p, hsa-miR-548aq-3p, hsa-miR-548at-5p, hsa-miR-548au-3p, hsa-miR-548b-3p, hsa-miR-548bb-3p, hsa-miR-548c-3p, hsa-miR-548d-3p, hsa-miR-548e-5p, hsa-miR-548h-3p, hsa-miR-548j-3p, hsa-miR-548m, hsa-miR-548x-3p, hsa-miR-548z, hsa-miR-550a-3p, hsa-miR-552-3p,
hsa-miR-5582-3p, hsa-miR-5589-5p, hsa-miR-561-3p, hsa-miR-564, hsa-miR-5688, hsa-miR-5690, hsa-miR-5692b, hsa-miR-5692c, hsa-miR-5696, hsa-miR-5698, hsa-miR-5703, hsa-miR-578, hsa-miR-580-3p, hsa-miR-590-3p, hsa-miR-592, hsa-miR-593-3p, hsa-miR-600, hsa-miR-605-3p, hsa-miR-605-5p, hsa-miR-6071, hsa-miR-6072, hsa-miR-6077, hsa-miR-6079, hsa-miR-612, hsa-miR-616-3p,
hsa-miR-6165, hsa-miR-618, hsa-miR-619-5p, hsa-miR-623, hsa-miR-625-5p, hsa-miR-628-3p, hsa-miR-632, hsa-miR-639, hsa-miR-642a-5p, hsa-miR-6500-3p, hsa-miR-6501-3p, hsa-miR-6504-3p, hsa-miR-6506-5p, hsa-miR-6508-3p, hsa-miR-6512-3p, hsa-miR-6513-5p, hsa-miR-6514-3p, hsa-miR-6515-3p, hsa-miR-6516-5p, hsa-miR-656-3p, hsa-miR-661, hsa-miR-665, hsa-miR-6715b-3p, hsa-miR-6715b-5p, hsa-miR-6720-5p,
hsa-miR-6728-3p, hsa-miR-6731-5p, hsa-miR-6733-5p, hsa-miR-6736-5p, hsa-miR-6739-5p, hsa-miR-6740-3p, hsa-miR-6742-3p, hsa-miR-6751-3p, hsa-miR-6754-5p, hsa-miR-6758-3p, hsa-miR-6758-5p, hsa-miR-6760-3p, hsa-miR-6760-5p, hsa-miR-6765-3p, hsa-miR-6766-3p, hsa-miR-6770-5p, hsa-miR-6776-5p, hsa-miR-6779-5p, hsa-miR-6780a-5p, hsa-miR-6780b-5p, hsa-miR-6783-5p, hsa-miR-6785-5p, hsa-miR-6787-3p, hsa-miR-6788-5p, hsa-miR-6791-5p,
hsa-miR-6794-5p, hsa-miR-6795-5p, hsa-miR-6797-5p, hsa-miR-6798-5p, hsa-miR-6799-5p, hsa-miR-6807-5p, hsa-miR-6808-5p, hsa-miR-6809-5p, hsa-miR-6811-3p, hsa-miR-6812-3p, hsa-miR-6817-3p, hsa-miR-6818-3p, hsa-miR-6825-5p, hsa-miR-6828-5p, hsa-miR-6830-5p, hsa-miR-6832-3p, hsa-miR-6833-3p, hsa-miR-6835-3p, hsa-miR-6837-5p, hsa-miR-6849-3p, hsa-miR-6853-5p, hsa-miR-6855-3p, hsa-miR-6856-5p, hsa-miR-6857-3p, hsa-miR-6860,
hsa-miR-6864-3p, hsa-miR-6864-5p, hsa-miR-6868-3p, hsa-miR-6870-5p, hsa-miR-6873-3p, hsa-miR-6875-5p, hsa-miR-6879-3p, hsa-miR-6883-5p, hsa-miR-6884-5p, hsa-miR-6887-5p, hsa-miR-6888-3p, hsa-miR-6891-3p, hsa-miR-6892-3p, hsa-miR-6893-5p, hsa-miR-6895-3p, hsa-miR-6895-5p, hsa-miR-7-5p, hsa-miR-708-5p, hsa-miR-7106-5p, hsa-miR-7110-3p, hsa-miR-7111-5p, hsa-miR-7113-5p, hsa-miR-7151-3p, hsa-miR-7152-3p, hsa-miR-7156-3p,
hsa-miR-7160-5p, hsa-miR-744-3p, hsa-miR-7515, hsa-miR-765, hsa-miR-766-3p, hsa-miR-766-5p, hsa-miR-767-5p, hsa-miR-769-5p, hsa-miR-7703, hsa-miR-7845-5p, hsa-miR-7850-5p, hsa-miR-7977, hsa-miR-8059, hsa-miR-8063, hsa-miR-8085, hsa-miR-8485, hsa-miR-873-3p, hsa-miR-873-5p, hsa-miR-877-5p, hsa-miR-887-5p, hsa-miR-9-5p, hsa-miR-92a-3p, hsa-miR-93-3p, hsa-miR-93-5p, hsa-miR-939-3p,
hsa-miR-940, hsa-miR-942-5p, hsa-miR-943, hsa-miR-96-5p, hsa-miR-98-5p
